Relations of Homo sapiens TCOF1 in curated interaction databases, through Pathway Commons

TCOF1 interacts with ACE2 (BioGRID) [PMID 36057605]; ACOT7 (BioGRID) [PMID 35008187]; ACTC1 (BioGRID) [PMID 30890647]; ADARB1 (BioGRID) [PMID 32433965]; AHCY (IntAct) [PMID 28877994]; AK2 (BioGRID) [PMID 31536960]; AK4 (BioGRID) [PMID 31536960]; AKT1 (IntAct/BioGRID) [PMID 26496610]; APEX1 (BioGRID) [PMID 34079125]; APLP2 (IntAct) [PMID 32814053]; APMAP (IntAct/BioGRID) [PMID 30021884]; ARAF (IntAct/BioGRID) [PMID 30021884]; ARHGAP44 (IntAct/BioGRID) [PMID 30021884]; ARK2N (BioGRID) [PMID 35831314]; ARL4D (BioGRID) [PMID 35844135]; ARRB1 (IntAct/BioGRID) [PMID 17353931, 17620599, 26399832, 28514442, 29999490]; ARRB2 (IntAct/BioGRID) [PMID 17353931, 17620599, 26399832, 29999490]; ATL3 (BioGRID) [PMID 35831314]; BAG6 (IntAct/BioGRID) [PMID 26496610]; BAP1 (BioGRID) [PMID 35446349]; BCAP31 (BioGRID) [PMID 35831314]; BCL6 (BioGRID) [PMID 35008187]; BCLAF1 (BioGRID) [PMID 35831314]; BECN1 (IntAct/BioGRID) [PMID 20562859, 26496610]; BIRC3 (BioGRID) [PMID 30948266].
TCOF1 interacts with BNIP5 (IntAct/BioGRID) [PMID 30021884]; BRCA1 (BioGRID) [PMID 26831064]; BRD4 (BioGRID) [PMID 31239290, 35987950]; BRD9 (BioGRID) [PMID 31753913]; BTF3 (BioGRID) [PMID 33644029]; BTRC (BioGRID) [PMID 36199071]; CACNA2D3 (IntAct/BioGRID) [PMID 30021884]; CAMKV (IntAct/BioGRID) [PMID 28514442, 32707033, 33961781]; CAND1 (IntAct/BioGRID) [PMID 21145461]; CAVIN1 (BioGRID) [PMID 35831314]; CAVIN2 (BioGRID) [PMID 35831314]; CCNF (BioGRID) [PMID 36114006]; CD9 (BioGRID) [PMID 35831314]; CDC14A (BioGRID) [PMID 28675297]; CDK2 (IntAct/BioGRID) [PMID 23455922]; CDK9 (BioGRID) [PMID 26209609]; CFTR (IntAct) [PMID 31324722]; CHD4 (BioGRID) [PMID 28977666, 32744500]; CHMP4B (BioGRID) [PMID 31586073]; CIAO1 (BioGRID) [PMID 37689310]; CIT (BioGRID) [PMID 31586073]; COL16A1 (IntAct/BioGRID) [PMID 30021884]; COX17 (BioGRID) [PMID 31536960]; CRK (IntAct/BioGRID) [PMID 35044719]; CSNK2A1 (IntAct/BioGRID) [PMID 26399832, 29999490, 32707033].
TCOF1 interacts with CSNK2A2 (IntAct/BioGRID/HPRD) [PMID 10982400, 23455922, 29999490, 32707033]; CSNK2B (BioGRID) [PMID 29999490]; CTTN (IntAct) [PMID 28877994]; CUL7 (BioGRID) [PMID 24711643]; DCAF12 (BioGRID) [PMID 37689310]; DCAF15 (BioGRID) [PMID 31452512]; DCAF4 (BioGRID) [PMID 37689310]; DDRGK1 (BioGRID) [PMID 32807901]; DDX17 (HPRD) [PMID 15848144]; DDX23 (BioGRID/HPRD) [PMID 15848144, 34079125]; DDX5 (HPRD) [PMID 15848144]; DENND2D (IntAct/BioGRID) [PMID 26186194, 28514442, 33961781]; DHX9 (HPRD) [PMID 15848144]; DIPK2A (IntAct) [PMID 29666759]; DKC1 (BioGRID) [PMID 26399832]; DNAJC17 (BioGRID) [PMID 33957083]; DOT1L (BioGRID) [PMID 35850772]; DUSP10 (BioGRID) [PMID 28675297]; DYRK1A (BioGRID) [PMID 30773093]; ECT2 (BioGRID) [PMID 22990118, 31586073]; EED (BioGRID) [PMID 24457600, 37689310]; EFTUD2 (BioGRID/HPRD) [PMID 15848144, 28515276]; EGFR (BioGRID) [PMID 28065597]; EIF2B5 (BioGRID) [PMID 35831314]; ELAVL1 (HPRD) [PMID 15848144].
TCOF1 interacts with ENG (IntAct/BioGRID) [PMID 31540324]; ESR1 (IntAct/BioGRID) [PMID 21182205]; ESR2 (IntAct) [PMID 21182203]; F2 (BIND) [PMID 8939759]; FAM193A (IntAct/BioGRID) [PMID 30021884]; FANCD2 (BioGRID) [PMID 31180492]; FBL (BioGRID/HPRD) [PMID 15848144, 34079125]; FGF12 (BioGRID) [PMID 33961781]; FMR1 (IntAct/BioGRID) [PMID 30021884]; FOLR1 (BioGRID) [PMID 34185411]; FOXO1 (BioGRID) [PMID 36964488]; FXN (BioGRID) [PMID 31536960]; FZR1 (BioGRID) [PMID 33306668]; GIMAP8 (BioGRID) [PMID 31536960]; GLRX5 (BioGRID) [PMID 31536960]; GNL1 (BioGRID) [PMID 35831314]; GPN1 (BioGRID) [PMID 17643375]; GRK5 (BioGRID) [PMID 22952844]; GUK1 (BioGRID) [PMID 31536960]; H1-10 (HPRD) [PMID 15848144]; H1-2 (HPRD) [PMID 15848144]; H3C1 (BioGRID) [PMID 26527279]; H3C10 (BioGRID) [PMID 26527279]; H3C11 (BioGRID) [PMID 26527279]; H3C12 (BioGRID) [PMID 26527279].
TCOF1 interacts with H3C2 (BioGRID) [PMID 26527279]; H3C3 (BioGRID) [PMID 26527279]; H3C4 (BioGRID) [PMID 26527279]; H3C6 (BioGRID) [PMID 26527279]; H3C7 (BioGRID) [PMID 26527279]; H3C8 (BioGRID) [PMID 26527279]; H4C1 (BioGRID) [PMID 30804502]; H4C11 (BioGRID) [PMID 30804502]; H4C12 (BioGRID) [PMID 30804502]; H4C13 (BioGRID) [PMID 30804502]; H4C14 (BioGRID) [PMID 30804502]; H4C15 (BioGRID) [PMID 30804502]; H4C16 (BioGRID) [PMID 30804502]; H4C2 (BioGRID) [PMID 30804502]; H4C3 (BioGRID) [PMID 30804502]; H4C4 (BioGRID) [PMID 30804502]; H4C5 (BioGRID) [PMID 30804502]; H4C6 (BioGRID) [PMID 30804502]; H4C8 (BioGRID) [PMID 30804502]; H4C9 (BioGRID) [PMID 30804502]; HDGFL2 (BioGRID) [PMID 35831314]; HDLBP (BioGRID) [PMID 36244648]; HEXIM1 (BioGRID) [PMID 29845934]; HNF1B (BioGRID) [PMID 27684187]; HNF4A (BIND) [PMID 14988562].
TCOF1 interacts with HNRNPA1 (HPRD) [PMID 15848144]; HNRNPA2B1 (HPRD) [PMID 15848144]; HNRNPA3 (HPRD) [PMID 15848144]; HNRNPC (HPRD) [PMID 15848144]; HNRNPK (HPRD) [PMID 15848144]; HNRNPL (HPRD) [PMID 15848144]; HNRNPR (HPRD) [PMID 15848144]; HNRNPU (HPRD) [PMID 15848144]; HPDL (BioGRID) [PMID 22939629]; HSP90B1 (BioGRID) [PMID 35831314]; HSPA1A (BioGRID) [PMID 32687490]; HSPA1B (BioGRID) [PMID 32687490]; HSPA7 (BioGRID) [PMID 32687490]; HTATSF1 (BioGRID) [PMID 35831314]; ICAM1 (BioGRID) [PMID 23463506]; IFI44L (HPRD) [PMID 15848144]; IGSF8 (BioGRID) [PMID 23463506]; ITFG1 (BioGRID) [PMID 25437307]; ITK (IntAct/BioGRID) [PMID 32707033]; IWS1 (BioGRID) [PMID 35831314]; JUN (IntAct) [PMID 25609649]; KBTBD8 (IntAct/BioGRID) [PMID 26399832, 29999490, 30190310]; KMT2C (IntAct/BioGRID) [PMID 30021884]; L1TD1 (IntAct/BioGRID) [PMID 26496610]; LARP7 (BioGRID) [PMID 29845934].
TCOF1 interacts with LGR4 (BioGRID) [PMID 24639526]; LIN28A (BioGRID) [PMID 24778252]; LMBR1L (BioGRID) [PMID 31073040]; LRRK2 (IntAct) [PMID 31046837]; MAP1B (BioGRID) [PMID 35831314]; MAP1LC3B (BioGRID) [PMID 31006538, 33545068]; MAX (BioGRID) [PMID 35831314]; MDC1 (DIP) [PMID 25064736]; MED19 (IntAct) [PMID 15175163]; MEN1 (BioGRID) [PMID 35850772]; MINDY4 (BioGRID) [PMID 29795372]; MKI67 (IntAct/BioGRID/HPRD) [PMID 15848144, 26949251]; MMGT1 (BioGRID) [PMID 27342126]; MSRB3 (BioGRID) [PMID 31536960]; MTDH (IntAct/BioGRID) [PMID 34591612]; MYC (BioGRID) [PMID 35013218, 36424410]; MYCN (BioGRID) [PMID 35013218]; NAA40 (BioGRID) [PMID 33916271]; NAPA (IntAct) [PMID 28877994]; NAPG (IntAct) [PMID 28877994]; NBN (IntAct/DIP) [PMID 25064736]; NBR1 (BioGRID) [PMID 33545068]; NCL (HPRD) [PMID 15848144]; NDUFV1 (BioGRID) [PMID 22939629]; NEK7 (IntAct) [PMID 32814053].
TCOF1 interacts with NHLRC2 (BioGRID) [PMID 31594818]; NHP2 (BioGRID) [PMID 26399832]; NIFK (BioGRID) [PMID 34079125]; NLE1 (BioGRID) [PMID 37689310]; NOC3L (IntAct/BioGRID) [PMID 30021884]; NOLC1 (BioGRID/HPRD) [PMID 15848144, 26399832, 29999490, 35831314]; NONO (HPRD) [PMID 15848144]; NOP2 (HPRD) [PMID 15848144]; NOP56 (BioGRID/HPRD) [PMID 12777385, 26399832, 34079125]; NOP58 (BioGRID) [PMID 26399832]; NPM1 (HPRD) [PMID 15848144]; NPTX1 (BioGRID) [PMID 22939629]; NR2C2 (BioGRID) [PMID 30463901]; NSD2 (BioGRID) [PMID 31248990]; NTRK1 (BioGRID) [PMID 25921289]; NUAK2 (IntAct/BioGRID) [PMID 32707033]; NUDT19 (BioGRID) [PMID 31536960]; OBSCN (IntAct/BioGRID) [PMID 30021884]; OBSL1 (BioGRID) [PMID 24711643]; OFD1 (IntAct/BioGRID) [PMID 26638075]; OXCT1 (BioGRID) [PMID 22939629]; PAF1 (BioGRID) [PMID 35831314]; PAGE4 (BioGRID) [PMID 32698014]; PAN2 (BioGRID) [PMID 23398456]; PARP1 (HPRD) [PMID 15848144].
TCOF1 interacts with PCNA (BIND/HPRD) [PMID 12171929]; PECAM1 (IntAct) [PMID 32814053]; PHGDH (IntAct) [PMID 28877994]; PHLPP1 (BioGRID) [PMID 33397691]; PI4KA (BioGRID) [PMID 29999490]; PI4KB (BioGRID) [PMID 29999490]; PIAS1 (HPRD) [PMID 15848144]; PIH1D1 (BioGRID) [PMID 28515276]; PIP4K2A (IntAct/BioGRID) [PMID 28514442, 33961781]; PKNOX1 (IntAct) [PMID 35914814]; PLCD3 (BioGRID) [PMID 33961781]; PLCD4 (BioGRID) [PMID 33961781]; PLEKHA7 (IntAct) [PMID 28877994]; PNKP (BioGRID) [PMID 15385968]; POLR1A (DIP/BioGRID) [PMID 25064736, 26399832]; POLR1B (DIP/BioGRID) [PMID 25064736, 26399832]; POLR1E (BioGRID) [PMID 34079125]; POLR1G (DIP/BioGRID) [PMID 25064736, 34079125]; PPA2 (BioGRID) [PMID 31536960]; PPM1G (BioGRID) [PMID 35831314]; PPP1R9B (BioGRID) [PMID 34591612]; PPT1 (BioGRID) [PMID 22939629]; PRKDC (HPRD) [PMID 15848144]; PRKN (BioGRID) [PMID 35256949]; PRKRA (BioGRID) [PMID 24778252].
TCOF1 interacts with PRPF19 (BioGRID) [PMID 32460013]; PRPF8 (HPRD) [PMID 15848144]; PSAP (BioGRID) [PMID 31536960]; PTCD3 (BioGRID) [PMID 35831314]; PTK2 (IntAct/BioGRID) [PMID 32707033]; PXK (IntAct/BioGRID) [PMID 32707033]; PYHIN1 (BioGRID) [PMID 28077445]; RAF1 (BioGRID) [PMID 36244648]; RASA2 (BioGRID) [PMID 33961781]; RASSF8 (IntAct/BioGRID) [PMID 26496610]; RASSF9 (IntAct/BioGRID) [PMID 24366813]; RBBP5 (BioGRID) [PMID 37689310]; RBBP7 (BioGRID) [PMID 37689310]; RECQL4 (BioGRID) [PMID 29229926]; REEP5 (BioGRID) [PMID 35831314]; RIGI (BioGRID) [PMID 32513696]; RIN3 (BioGRID) [PMID 32552912]; RNASEL (IntAct/BioGRID) [PMID 32707033]; RNF113A (BioGRID) [PMID 35819319]; RNF4 (BioGRID) [PMID 29180619]; RPA1 (BioGRID) [PMID 24332808]; RPA2 (BioGRID) [PMID 24332808]; RPA3 (BioGRID) [PMID 24332808]; RPL11 (BioGRID) [PMID 35831314]; RPL31 (BioGRID) [PMID 34079125].
TCOF1 interacts with RPL5 (BioGRID) [PMID 35831314]; RPN1 (IntAct) [PMID 28877994]; RPRD1B (IntAct) [PMID 28877994]; RPSA (IntAct) [PMID 28877994]; RRBP1 (IntAct) [PMID 28877994]; RSPRY1 (IntAct) [PMID 28877994]; RTN4 (BioGRID) [PMID 35831314]; S100A16 (BioGRID) [PMID 22939629]; SAFB (IntAct) [PMID 28877994]; SDC4 (IntAct) [PMID 28877994]; SEC13 (IntAct) [PMID 28877994]; SEC22B (BioGRID) [PMID 22939629]; SEC23A (IntAct) [PMID 28877994]; SEC23B (IntAct) [PMID 28877994]; SEC24C (IntAct) [PMID 28877994]; SEH1L (IntAct) [PMID 28877994]; SEMA7A (IntAct) [PMID 28877994]; SEPHS1 (IntAct) [PMID 28877994]; SEPTIN11 (BioGRID) [PMID 22939629]; SEPTIN2 (IntAct) [PMID 28877994]; SEPTIN7 (IntAct) [PMID 28877994]; SERPINH1 (IntAct) [PMID 28877994]; SET (IntAct) [PMID 28877994]; SETD1A (IntAct) [PMID 28877994]; SETDB1 (BioGRID) [PMID 35831314].
TCOF1 interacts with SF1 (IntAct) [PMID 28877994]; SF3A1 (IntAct/BioGRID) [PMID 30021884]; SF3B1 (HPRD) [PMID 15848144]; SF3B3 (HPRD) [PMID 15848144]; SFPQ (IntAct/HPRD) [PMID 15848144, 28877994]; SGF29 (IntAct) [PMID 28877994]; SGTA (IntAct) [PMID 28877994]; SH3GL1 (IntAct) [PMID 28877994]; SH3GLB1 (IntAct) [PMID 20562859]; SH3KBP1 (IntAct) [PMID 28877994]; SHKBP1 (IntAct) [PMID 28877994]; SIPA1L3 (IntAct) [PMID 28877994]; SIRT1 (BioGRID) [PMID 35831314]; SIRT6 (BioGRID) [PMID 24169447, 34244565]; SIRT7 (BioGRID) [PMID 22586326]; SIX4 (BioGRID) [PMID 22939629]; SLBP (IntAct) [PMID 28877994]; SLX4 (IntAct) [PMID 19596235]; SMN1 (IntAct) [PMID 28877994]; SMN2 (IntAct) [PMID 28877994]; SMTN (IntAct) [PMID 28877994]; SMURF1 (BioGRID) [PMID 34662580]; SNIP1 (BioGRID) [PMID 30404004]; SNRNP200 (HPRD) [PMID 15848144]; SNRNP40 (BioGRID) [PMID 37689310].
TCOF1 interacts with SNRNP70 (IntAct) [PMID 28877994]; SNRPA1 (HPRD) [PMID 15848144]; SNW1 (IntAct) [PMID 28877994]; SNX9 (IntAct) [PMID 28877994]; SORBS1 (IntAct) [PMID 28877994]; SORBS2 (IntAct) [PMID 28877994]; SORT1 (IntAct/BioGRID) [PMID 26496610]; SPINT1 (IntAct) [PMID 28877994]; SPOP (BioGRID) [PMID 28805822]; SPTAN1 (IntAct) [PMID 28877994]; SPTBN1 (IntAct) [PMID 28877994]; SQSTM1 (IntAct) [PMID 28877994]; SRC (IntAct) [PMID 28877994]; SRPK2 (IntAct/BioGRID) [PMID 23602568, 32707033]; SRRM2 (IntAct) [PMID 28877994]; SRRT (IntAct) [PMID 28877994]; SRSF1 (HPRD) [PMID 15848144]; SRSF10 (BioGRID) [PMID 22939629]; SSB (IntAct/BioGRID) [PMID 30021884]; SSR1 (IntAct) [PMID 28877994]; STOML2 (IntAct) [PMID 28877994]; STON2 (IntAct) [PMID 28877994]; SYK (IntAct/BioGRID) [PMID 32707033]; TARBP2 (BioGRID) [PMID 24778252]; TBK1 (BioGRID) [PMID 37506885].
TCOF1 interacts with TERF2 (BioGRID) [PMID 20811636]; TGFBR2 (IntAct) [PMID 32814053]; THRAP3 (BioGRID) [PMID 35831314]; TM9SF1 (IntAct/BioGRID) [PMID 21988832]; TNF (BioGRID) [PMID 27545878]; TOP1 (IntAct/BioGRID/HPRD) [PMID 15848144]; TOP2A (HPRD) [PMID 15848144]; TRIM25 (BioGRID) [PMID 29117863]; TRIM67 (BioGRID) [PMID 36215168]; TRMT10C (BioGRID) [PMID 35831314]; TTC4 (IntAct) [PMID 17353931]; TXN (BioGRID) [PMID 31536960]; UBC (BioGRID) [PMID 28190767]; UBTF (HPRD) [PMID 15249688]; USP44 (IntAct/BioGRID) [PMID 19615732]; VIM (IntAct) [PMID 32814053]; VIRMA (BioGRID) [PMID 29507755]; VSTM2B (IntAct/BioGRID) [PMID 30021884]; WDR48 (IntAct/BioGRID) [PMID 19615732]; WWP2 (BioGRID) [PMID 31048545]; XPO1 (BioGRID) [PMID 26673895]; XRCC4 (BioGRID) [PMID 35831314]; ZBTB38 (BioGRID) [PMID 26186194]; ZC3H18 (BioGRID) [PMID 29298432]; ZDHHC5 (IntAct) [PMID 31402609].
TCOF1 interacts with ZNF462 (IntAct/BioGRID) [PMID 30021884]; ZNF598 (BioGRID) [PMID 28685749]; ZNHIT2 (BioGRID) [PMID 28561026]; ZRANB1 (BioGRID) [PMID 35944360]; ZZEF1 (BioGRID) [PMID 35831314].
TCOF1 is in a complex with ACTA2 (CORUM) [PMID 12777385]; ACTG2 (CORUM) [PMID 12777385]; BRIX1 (CORUM) [PMID 12777385]; DDX21 (CORUM) [PMID 12777385]; DHX9 (CORUM) [PMID 12777385]; EBNA1BP2 (CORUM) [PMID 12777385]; EEF1A1 (CORUM) [PMID 12777385]; EEF2 (CORUM) [PMID 12777385]; FBL (CORUM) [PMID 12777385]; GNL3 (CORUM) [PMID 12777385]; H1-10 (CORUM) [PMID 12777385]; H1-3 (CORUM) [PMID 12777385]; H2BC14 (CORUM) [PMID 12777385]; HNRNPA1 (CORUM) [PMID 12777385]; HNRNPM (CORUM) [PMID 12777385]; HNRNPU (CORUM) [PMID 12777385]; IGF2BP1 (CORUM) [PMID 12777385]; ILF2 (CORUM) [PMID 12777385]; ILF3 (CORUM) [PMID 12777385]; LUC7L2 (CORUM) [PMID 12777385]; LYAR (CORUM) [PMID 12777385]; MYBBP1A (CORUM) [PMID 12777385]; NAP1L1 (CORUM) [PMID 12777385]; NCL (CORUM) [PMID 12777385]; NOLC1 (CORUM) [PMID 12777385].
TCOF1 is in a complex with NOP56 (CORUM) [PMID 12777385]; NOP58 (CORUM) [PMID 12777385]; NPM1 (CORUM) [PMID 12777385]; PWP1 (CORUM) [PMID 12777385]; RBM28 (CORUM) [PMID 12777385]; RPL10 (CORUM) [PMID 12777385]; RPL10A (CORUM) [PMID 12777385]; RPL11 (CORUM) [PMID 12777385]; RPL12 (CORUM) [PMID 12777385]; RPL13 (CORUM) [PMID 12777385]; RPL13A (CORUM) [PMID 12777385]; RPL14 (CORUM) [PMID 12777385]; RPL15 (CORUM) [PMID 12777385]; RPL17 (CORUM) [PMID 12777385]; RPL18 (CORUM) [PMID 12777385]; RPL18A (CORUM) [PMID 12777385]; RPL19 (CORUM) [PMID 12777385]; RPL21 (CORUM) [PMID 12777385]; RPL22 (CORUM) [PMID 12777385]; RPL23 (CORUM) [PMID 12777385]; RPL23A (CORUM) [PMID 12777385]; RPL24 (CORUM) [PMID 12777385]; RPL26 (CORUM) [PMID 12777385]; RPL27 (CORUM) [PMID 12777385]; RPL27A (CORUM) [PMID 12777385].
TCOF1 is in a complex with RPL28 (CORUM) [PMID 12777385]; RPL29 (CORUM) [PMID 12777385]; RPL3 (CORUM) [PMID 12777385]; RPL30 (CORUM) [PMID 12777385]; RPL31 (CORUM) [PMID 12777385]; RPL32 (CORUM) [PMID 12777385]; RPL35 (CORUM) [PMID 12777385]; RPL35A (CORUM) [PMID 12777385]; RPL36 (CORUM) [PMID 12777385]; RPL36A (CORUM) [PMID 12777385]; RPL37A (CORUM) [PMID 12777385]; RPL39 (CORUM) [PMID 12777385]; RPL4 (CORUM) [PMID 12777385]; RPL5 (CORUM) [PMID 12777385]; RPL6 (CORUM) [PMID 12777385]; RPL7 (CORUM) [PMID 12777385]; RPL7A (CORUM) [PMID 12777385]; RPL8 (CORUM) [PMID 12777385]; RPL9 (CORUM) [PMID 12777385]; RPL9P7 (CORUM) [PMID 12777385]; RPL9P8 (CORUM) [PMID 12777385]; RPLP0 (CORUM) [PMID 12777385]; RPLP1 (CORUM) [PMID 12777385]; RPLP2 (CORUM) [PMID 12777385]; RPS11 (CORUM) [PMID 12777385].
TCOF1 is in a complex with RPS12 (CORUM) [PMID 12777385]; RPS13 (CORUM) [PMID 12777385]; RPS14 (CORUM) [PMID 12777385]; RPS15 (CORUM) [PMID 12777385]; RPS15A (CORUM) [PMID 12777385]; RPS16 (CORUM) [PMID 12777385]; RPS17 (CORUM) [PMID 12777385]; RPS18 (CORUM) [PMID 12777385]; RPS2 (CORUM) [PMID 12777385]; RPS23 (CORUM) [PMID 12777385]; RPS24 (CORUM) [PMID 12777385]; RPS29 (CORUM) [PMID 12777385]; RPS3A (CORUM) [PMID 12777385]; RPS6 (CORUM) [PMID 12777385]; RPS7 (CORUM) [PMID 12777385]; RPS8 (CORUM) [PMID 12777385]; RPS9 (CORUM) [PMID 12777385]; RSL1D1 (CORUM) [PMID 12777385]; SCYL2 (CORUM) [PMID 12777385]; SLC25A5 (CORUM) [PMID 12777385]; SNU13 (CORUM) [PMID 12777385]; SRP14 (CORUM) [PMID 12777385]; SRPK1 (CORUM) [PMID 12777385]; TOP1 (CORUM) [PMID 12777385]; TUBA1A (CORUM) [PMID 12777385].
TCOF1 is in a complex with TUBB1 (CORUM) [PMID 12777385]; TUFM (CORUM) [PMID 12777385]; U2AF1 (CORUM) [PMID 12777385]; U2AF2 (CORUM) [PMID 12777385]; YBX1 (CORUM) [PMID 12777385].